Set: Decreased CD4-positive, Alpha Beta T Cell Number (MP:0008075)
Species: Mus musculus
Database: Enrichr library KOMP2 Mouse Phenotypes 2022
Set type: genes associated with a phenotype
Resource: https://www.mousephenotype.org/

Genes (16):
Tmem126a Gmds Cd38 Abcg8 Aldh2 Nub1 Sik3 Elk4 Sgsm1 Acp2 Arpc1b Tmem127 Nrbp1 Gper1 Krtap8-1 Rnase10
